KIF20A (Homo sapiens): relations recorded in MSigDB transcription factor motif sets

KIF20A has its expression controlled by FOXF2; FOXO1; FOXO3; FOXO4; LEF1; MYB.